Organism: Caenorhabditis elegans
Source: Gene Ontology annotations
Aspect: biological process
Evidence codes: IEA electronic annotation

Genes annotated directly (1):
- exos-4.1 (Putative exosome complex component RRP41): involved in, IEA

Further genes annotated to more specific terms (21):
eol-1, exos-4.2, ints-2, rnp-4, ints-7, F33D11.10, exos-9, exos-2, crn-3, exos-8, hel-1, prp-19, ints-1, sup-46, exos-7, mag-1, exos-3, ZK1248.15, crn-5, ints-4, dis-3

GO term: nuclear RNA surveillance
A process that identifies and degrades defective or aberrant RNAs within the nucleus.
Identifier: GO:0071027
Synonyms: nuclear aberrant RNA catabolic process; nuclear RNA quality control
Parent terms: is a RNA surveillance
Child terms with annotated genes: nuclear mRNA surveillance (15); nuclear polyadenylation-dependent rRNA catabolic process (6); nuclear polyadenylation-dependent snoRNA catabolic process (1); nuclear polyadenylation-dependent snRNA catabolic process (1); TRAMP-dependent tRNA surveillance pathway (6); nuclear polyadenylation-dependent CUT catabolic process (1); antisense RNA transcript catabolic process (1); RNA polymerase II transcription initiation surveillance (4)
